GO term: GMP reductase activity
Species: Canis lupus familiaris
Database: Gene Ontology annotations
Description: Catalysis of the reaction: IMP + NADP+ + NH4 = GMP + 2 H+ + NADPH.
Identifier: GO:0003920
Parent terms: is a oxidoreductase activity, acting on other nitrogenous compounds as donors, with NAD or NADP as acceptor
Aspect: molecular function
Evidence codes: IEA electronic annotation

Genes annotated directly (2):
- GMPR (guanosine monophosphate reductase): enables, IEA
- GMPR2 (guanosine monophosphate reductase 2): enables, IEA
